Organism: Mus musculus
Source: CellMarker 2.0
Tissue: Lymphoid tissue
Condition: Breast Cancer

Marker genes (4):
- Ccr7 (C-C motif chemokine receptor 7): experiment (PMID 33117603)
- Lef1 (lymphoid enhancer binding factor 1): experiment (PMID 33117603)
- Sell (selectin, lymphocyte): experiment (PMID 33117603)
- Tcf7 (transcription factor 7, T cell specific): experiment (PMID 33117603)

Cell type: Naive CD8+ T cell, Lymphoid tissue, Breast Cancer
Cell Ontology: CL:0000900
Papers: Single-cell analysis reveals immune modulation and metabolic switch in tumor-draining lymph nodes. Oncoimmunology 2020 (PMID 33117603)
